Organism: Homo sapiens
Source: Harmonizome dataset GO Biological Process Annotations 2023
Set type: biological process
Association: gene-biological process associations from curated gene annotations
Measurement: association by literature curation

Genes (8):
- MTCO2P12 (MT-CO2 pseudogene 12)
- TAFAZZIN (tafazzin, phospholipid-lysophospholipid transacylase)
- NDUFV3 (NADH:ubiquinone oxidoreductase subunit V3)
- NDUFB6 (NADH:ubiquinone oxidoreductase subunit B6)
- NDUFS2 (NADH:ubiquinone oxidoreductase core subunit S2)
- COA6 (cytochrome c oxidase assembly factor 6)
- NDUFV1 (NADH:ubiquinone oxidoreductase core subunit V1)
- NDUFA12 (NADH:ubiquinone oxidoreductase subunit A12)

Gene set: ATP synthesis coupled electron transport
The transfer of electrons through a series of electron donors and acceptors, generating energy that is ultimately used for synthesis of ATP. (Gene Ontology, GO_0042773)
Link: http://amigo.geneontology.org/amigo/term/GO_0042773
